Organism: Homo sapiens
Source: Rat Genome Database disease ontology annotations
Further genes annotated only to more specific terms: 10846
Evidence codes: EXP inferred from experiment; IAGP association of genotype and phenotype; ISO sequence orthology

Genes annotated directly (9):
- PRPS1 (phosphoribosyl pyrophosphate synthetase 1): IAGP PMID:7593598
- CNDP1 (carnosine dipeptidase 1): EXP from CTD PMID:4673339
- GATA2 (GATA binding protein 2): IAGP from ClinVar PMID:23502222; IAGP from ClinVar PMID:25741868
- ATP7A (ATPase copper transporting alpha): EXP from CTD PMID:22815746
- ALDH5A1 (aldehyde dehydrogenase 5 family member A1): EXP from CTD PMID:29031482
- GDNF (glial cell derived neurotrophic factor): EXP from CTD PMID:19894114
- PITX3 (paired like homeodomain 3): EXP from CTD PMID:16565358
- PLAT (plasminogen activator, tissue type): EXP from CTD PMID:22436003
- TP73 (tumor protein p73): ISO from CTD PMID:24190996

Disease: Neurologic Manifestations
Clinical signs and symptoms caused by nervous system injury or dysfunction.
Identifier: DOID:9003814
Synonyms: Focal Neurologic Deficit; Focal Neurologic Deficits; Neurological Manifestation; Neurological Manifestations; Neurologic Deficit; Neurologic Deficits
Parent terms: is a nervous system disease; is a Signs and Symptoms
Child terms with annotated genes: sensory system disease (10264); immunodeficiency 26 (1); visual epilepsy (164); neurogenic bladder (17); pupil disease (25); somatoform disorder (80); sleep disorder (398); Neuromuscular Manifestations (1307); Pain (514); Neurogenic Inflammation (15); Paresis (69); Neurobehavioral Manifestations (2186); Meningism (1); Orthostatic Intolerance (15); Abnormal Reflexes (92); Paralysis (462); Voice Disorders (10); Neurologic Gait Disorders (137); Bilateral Vestibulopathy (1); Vertigo (209); Dyskinesias (1146)
